Organism: Saccharomyces cerevisiae
Source: YeastEnrichr library GO Molecular Function 2018
Set type: genes annotated to a Gene Ontology molecular function

Genes (36):
- HEM25 (Hem25p)
- ADY2 (Ady2p)
- MEP3 (ammonium permease MEP3)
- PUT4 (proline permease PUT4)
- CAN1 (arginine permease CAN1)
- ALR1 (Mg(2+) transporter ALR1)
- ATO2 (putative ammonium permease ATO2)
- MEP1 (ammonium permease MEP1)
- ATO3 (putative ammonium permease ATO3)
- SMF2 (divalent metal ion transporter SMF2)
- SMF1 (divalent metal ion transporter SMF1)
- ATR2 (Atr2p)
- ATR1 (borate transporter)
- QDR2 (cation transporter)
- YCT1 (Yct1p)
- CCC2 (Cu(2+)-transporting P-type ATPase CCC2)
- GAP1 (amino acid permease GAP1)
- LYP1 (lysine permease)
- SMF3 (putative divalent metal ion transporter SMF3)
- MEP2 (ammonium permease MEP2)
- AVT4 (Avt4p)
- PMC1 (calcium-transporting ATPase PMC1)
- SSY1 (Ssy1p)
- AVT5 (amino acid transporter)
- ORT1 (Ort1p)
- AVT7 (Avt7p)
- AGP1 (amino acid transporter AGP1)
- ALP1 (arginine permease ALP1)
- AVT6 (aspartate/glutamate transporter)
- AMF1 (Amf1p)
- ALR2 (putative Mg(2+) transporter ALR2)
- AVT3 (Avt3p)
- YMC1 (organic acid transporter)
- HOL1 (Hol1p)
- AVT1 (Avt1p)
- GNP1 (glutamine permease GNP1)

Gene set: cation transmembrane transporter activity (GO:0008324)
